Organism: Caenorhabditis elegans
Source: WormEnrichr library GO Biological Process GeneRIF Predicted zscore
Set type: genes predicted for the term from their co-expression with genes already linked to it

Genes (200):
aat-5, abts-3, acy-1, acy-2, aex-3, amt-3, arrd-17, arrd-6, avr-14, bam-2, bug-1, C02B10.3, C03H5.6, C06E7.2, C26D10.6, C29H12.6, C35E7.2, cab-1, cah-6, camt-1, ccb-1, cdka-1, cest-19, cha-1, ckk-1,
ckr-1, ckr-2, cla-1, clh-2, clip-1, cmk-1, cpna-5, daf-5, dgk-3, dgk-5, DH11.5, dlk-1, dmsr-1, dmsr-8, dop-2, dop-5, dyc-1, dyn-1, eat-4, egl-19, egl-2, egl-30, egl-8, exp-2, F10E7.9,
F14B6.2, F21D12.3, F26F12.3, F28E10.1, F32B5.7, F33G12.6, F54E4.3, F54G2.1, F57A8.1, fmil-1, frm-3, frm-8, gar-1, gar-2, gar-3, gbb-1, gbb-2, glb-24, glc-3, glr-5, gpa-7, gpcp-1, gpr-158, grk-1, H01G02.3,
H10E21.5, hif-1, ida-1, ilcr-1, inx-1, jip-1, jnk-1, jph-1, K05F1.6, K09F5.6, kcnl-1, kin-1, kin-2, klu-1, lec-3, lgc-39, lgc-46, lin-59, M02E1.1, M03C11.1, madd-4, marc-5, mec-1, mec-9, mef-2,
mfsd-6, mgl-3, miz-1, mpz-1, mvk-1, nac-3, nanp-1, nca-2, ncx-4, nep-11, nep-26, nhr-1, nhr-19, nhr-88, npr-2, npr-3, nrsn-1, nrx-1, nssp-70, pde-1, pde-3, pde-4, pdfr-1, pghm-1, pitp-1,
pkc-1, plc-1, pll-1, prhg-1, ptl-1, ptp-3, qui-1, rab-3, rbf-1, rga-6, rgs-1, rgs-6, rimb-1, rpy-1, sad-1, seb-3, sem-4, shl-1, sipa-1, snt-1, snt-4, sol-1, spv-1, sulp-1, syd-1,
T06F4.1, T12A7.2, T13H5.1, T28D6.4, T28D6.5, tag-180, tax-6, tbc-16, tbc-8, tent-5, tmem-132, tom-1, tpa-1, trk-1, trp-2, twk-2, twk-43, tyra-3, ubc-17, unc-1, unc-10, unc-103, unc-104, unc-13, unc-14,
unc-16, unc-17, unc-18, unc-2, unc-36, unc-41, unc-43, unc-47, unc-49, unc-7, unc-73, unc-77, unc-79, unc-80, unc-9, W05H12.1, W06H8.6, Y47A7.2, Y53F4B.12, Y54G2A.26, Y73F8A.5, zag-1, ZC581.9, zfh-2, ZK265.7

Gene list: response to alcohol (GO:0097305)
